Organism: Homo sapiens
Source: Harmonizome dataset COMPARTMENTS Text-mining Protein Localization Evidence Scores
Set type: cellular component
Association: protein-cellular component associations from automated text-mining of biomedical literature
Measurement: association by text-mining

Genes (47):
FRMPD2, YIF1B, MAP2, KIF21B, KIF23, SPIRE2, YIPF5, FADS1, CRIPT, STAU1, KIF21A, MAPT, FERMT2, FERMT1, MAP1A, PRKAR2B, BBS4, GRM1, PTPN13, STK4, PRP4K, TLK1, MAP4K5, STMN2, AKAP1,
KHDRBS1, PRKD3, DMPK, KIF1A, CELSR3, KIF5B, GUK1, DYRK1A, MARK2, PLK4, FSCN3, GPR162, COA8, FSCN2, GPHN, TUBA1A, KIF11, GRM5, CRYAB, MAP1B, NUMA1, FSCN1

Gene set: dendritic microtubule
Any microtubule in a dendrite, a neuron projection. (Gene Ontology, GO_1901588)
